# PMC7923631-13046 2021 1890 MOESM1 ESM.docx-4-RNA-seq Total Up 180 3

Organism: Homo sapiens
Source: Enrichr library Rummagene signatures
Set type: gene sets mined from supplementary tables of open-access papers
Resource: https://rummagene.com/

Labelled up (27):
MACC1, HOXC9, LAMB3, HOXC4, KRT6B, CEACAM18, IGFL4, SACK1H, CLDN4, NPSR1, IGFL2, LEMD1, HOXC6, CAPN8, ONECUT3, SERPINB5, GJB3, GPR19, MUC16, KRT6C, KRT16, IGFL3, CTSE, KRT6A, S100A2,
CFAP73, IQANK1

Study: PMC7923631
